# fungus

Organism: Homo sapiens
Source: Harmonizome dataset TISSUES Text-mining Tissue Protein Expression Evidence Scores
Set type: tissue
Association: protein-tissue associations from automated text-mining of biomedical literature
Measurement: association by text-mining

Any of a major group (Fungi) of saprophytic and parasitic spore-producing organisms including molds, rusts, mildews, smuts, mushrooms, and yeasts. (BRENDA Tissue and Enzyme Source Ontology, BTO_0001494)

Genes (144):
PDILT, CALR3, DPY30, SLC25A31, BDH2, CLGN, BAIAP2, BASP1, AXIN2, NANOS3, DPP9, SGSM3, POLR2A, NDUFAB1, DPP8, EEF1A1P6, HVCN1, FXYD5, EEF1A1, SPAM1, MTBP, CLEC2A, BBOX1, TCN2, ASGR2,
ASGR1, BCHE, SOCS2, ZP3, MDH2, PHB2, CLEC3A, FOXL2, MGAM, MARCKS, CLEC2B, CLEC10A, ACP3, PNLIP, SLC6A7, PHLPP1, MTR, AGMAT, MDH1, HMGA2, ACE, RBBP9, CD63, MSH6, USH1C,
SPX, CASR, IP6K1, SLC4A3, CENPB, SLC36A4, IP6K2, LAX1, SLC25A3, GSR, HEXD, GSTA3, NETO2, GSTA4, GSTA2, MRS2, CHD4, RABAC1, FGD1, GALP, TYR, SUPT20H, JAM2, PAPSS1, CA5A,
POTEI, PCK2, HIP1, ACT, PCK1, POTEF, HAND2, ITGA2, CA5B, MMD, ENO3, ACTG2, MTSS1, CBS, GSTA1, CAT, BTNL2, CA8, CA14, ARG2, OMG, SOD2, DNTT, ACTA2, CA6,
CA7, HMGCR, CA12, PROK2, CFB, FADS2, HK1, CA13, HES5, LOX, SLC30A1, MCM7, LBR, NME1-NME2, PKLR, DECR1, ARG1, EGFR, GGT1, RNASEH2A, CASP9, CA3, NME2, PAH, CBLIF,
EEF2, CA9, G6PD, CASP8, CA1, GUSB, SAA1, ACKR1, ATP11A, H2AX, CA2, IDH2, ALB, CALM3, CALM2, CALM1, GPX5, CSN1S1, GPX4
